GO term: deoxyribose-phosphate aldolase activity
Species: Drosophila melanogaster
Database: Gene Ontology annotations
Description: Catalysis of the reaction: 2-deoxy-D-ribose 5-phosphate = D-glyceraldehyde 3-phosphate + acetaldehyde.
Identifier: GO:0004139
Parent terms: is a aldehyde-lyase activity
Aspect: molecular function
Evidence codes: IBA biological aspect of ancestor; IEA electronic annotation

Genes annotated directly (1):
- Dera (Deoxyribose-phosphate aldolase): enables, IEA; IBA
